Organism: Homo sapiens
Source: Harmonizome dataset GO Biological Process Annotations 2023
Set type: biological process
Association: gene-biological process associations from curated gene annotations
Measurement: association by literature curation

Genes (10):
RCAN3, ERRFI1, STRA6, PKD1, WNT7B, FOXJ1, GRHL2, BMP4, ASCL1, FGF10

Gene list: lung epithelium development
The biological process whose specific outcome is the progression of the lung epithelium from an initial condition to its mature state. This process begins with the formation of lung epithelium and ends with the mature structure. The lung epithelium is the specialized epithelium that lines the inside of the lung. (Gene Ontology, GO_0060428)
Link: http://amigo.geneontology.org/amigo/term/GO_0060428
